Organism: Homo sapiens
Source: Harmonizome dataset HMDB Metabolites of Enzymes
Set type: metabolite
Association: protein-metabolite associations by manual literature curation
Measurement: association by literature curation

Genes (42):
PEMT, PLD1, PLA2G4A, PLA2G4B, PLA2G2F, ABHD4, ATP8B4, ATP9A, ATP11A, ATP11B, ATP8A2, PLA2G1B, NAPEPLD, SELENOI, ATP11C, PEBP4, PLA2G12B, PLSCR5, ATP8B3, PLA2G2D, PLTP, PLA2G6, ATP8B1, PLA2G10, CEPT1,
PEBP1, ATP10D, ATP8A1, PLD2, PLA2G5, PISD, PLSCR3, ATP8B2, PLSCR2, PLD4, ATP10A, PLD3, ATP10B, PLA2G3, PLSCR1, PLA2G2E, PLSCR4

Gene set: PE(20:4(8Z,11Z,14Z,17Z)/18:1(11Z))
Link: http://www.hmdb.ca/metabolites/HMDB09421
